negative regulation of epithelial cell proliferation involved in prostate gland development
Macaca mulatta, Gene Ontology annotations

Any process that decreases the rate, frequency or extent of epithelial cell proliferation that contributes to the progression of the prostate gland over time.

Identifier: GO:0060770
Parent terms: is a negative regulation of epithelial cell proliferation; is a negative regulation of developmental process; is a negative regulation of multicellular organismal process; is a regulation of epithelial cell proliferation involved in prostate gland development; is a negative regulation of reproductive process
Regulates: negatively regulates epithelial cell proliferation involved in prostate gland development
Aspect: biological process
Evidence codes: ISS sequence or structural similarity

Genes annotated directly (1):
- NKX3-1 (NK3 homeobox 1): involved in, ISS
